Organism: Homo sapiens
Source: IntOGen compendium of mutational cancer drivers

Drivers (10):
- NRAS (NRAS proto-oncogene, GTPase): activating, (3% of 144 samples, TCGA_WXS_MGCT)
- BIRC6 (baculoviral IAP repeat containing 6): loss of function, (3% of 144 samples, TCGA_WXS_MGCT)
- NOTCH1 (notch receptor 1): loss of function, (1% of 144 samples, TCGA_WXS_MGCT)
- KRAS (KRas proto-oncogene, GTPase): activating, (8% of 144 samples, TCGA_WXS_MGCT)
- TET1 (tet methylcytosine dioxygenase 1): loss of function, (3% of 144 samples, TCGA_WXS_MGCT)
- PIK3CA (phosphatidylinositol-4,5-bisphosphate 3-kinase catalytic subunit alpha): activating, (2% of 144 samples, TCGA_WXS_MGCT)
- LRP1B (LDL receptor related protein 1B): activating, (3% of 144 samples, TCGA_WXS_MGCT)
- FAT4 (FAT atypical cadherin 4): loss of function, (1% of 144 samples, TCGA_WXS_MGCT)
- KIT (KIT proto-oncogene, receptor tyrosine kinase): activating, (13% of 144 samples, TCGA_WXS_MGCT)
- PTMA (prothymosin alpha): activating, (6% of 144 samples, TCGA_WXS_MGCT)

Gene list: Driver genes in MGCT
Parent terms: is a Cancer driver genes, all tumour types
